# mac1

Organism: Homo sapiens
Source: Harmonizome dataset GeneRIF Biological Term Annotations
Set type: biological term
Association: gene-biological term associations from literature-supported statements describing functions of genes
Measurement: association by literature curation

Genes (30):
TNF, ICAM2, JAM3, ALOX5, PLAUR, ITGB2, ITGA4, SELPLG, IL27, CXCL8, GP1BA, PTGS2, PRKCZ, THY1, C5AR1, ITGAM, CEACAM1, MMP9, FCGR2A, AGT, LPA, CTSK, PLD1, CD209, CCL3,
KNG1, MAFB, ICAM1, CD40LG, ITGAL
